# IL4R

Organism: Homo sapiens
Source: Enrichr library BioPlex 2017
Set type: proteins that physically interact with the named protein or belong to its complex
Resource: http://bioplex.hms.harvard.edu/

Genes (22):
- ACVR2B (activin A receptor type 2B)
- ANKLE2 (ankyrin repeat and LEM domain containing 2)
- ARL5B (ARF like GTPase 5B)
- BMPR1A (bone morphogenetic protein receptor type 1A)
- DCAKD (dephospho-CoA kinase domain containing)
- DHRS3 (dehydrogenase/reductase 3)
- ERBB2 (erb-b2 receptor tyrosine kinase 2)
- GOLGA2 (golgin A2)
- JAK1 (Janus kinase 1)
- KCNT2 (potassium sodium-activated channel subfamily T member 2)
- NET1 (neuroepithelial cell transforming 1)
- PKMYT1 (protein kinase, membrane associated tyrosine/threonine 1)
- PLEKHH3 (pleckstrin homology, MyTH4 and FERM domain containing H3)
- PRR11 (proline rich 11)
- RELT (RELT TNF receptor)
- RHBDF2 (rhomboid 5 homolog 2)
- RHOBTB3 (Rho related BTB domain containing 3)
- STX5 (syntaxin 5)
- TNFRSF10A (TNF receptor superfamily member 10a)
- TYK2 (tyrosine kinase 2)
- UTP6 (UTP6 small subunit processome component)
- ZDHHC9 (zDHHC palmitoyltransferase 9)
